Organism: Canis lupus familiaris
Source: Gene Ontology annotations
Aspect: biological process
Evidence codes: IEA electronic annotation

Genes annotated directly (1):
- GAP43 (growth associated protein 43): involved in, IEA

Further genes annotated to more specific terms (1):
- ROBO1 (roundabout guidance receptor 1)

GO term: axon choice point recognition
The recognition of molecules at a choice point by an axon growth cone; at a choice point the growth cone determines the direction of its future growth.
Identifier: GO:0016198
Parent terms: is a neuron recognition; part of axon guidance
Child terms with annotated genes: axon midline choice point recognition (1)
